GOCC_ATPASE_DEPENDENT_TRANSMEMBRANE_TRANSPORT_COMPLEX
Mus musculus, MSigDB 2026.2.Mm, GO cellular component

ATPase dependent transmembrane transport complex

Exact source: GO:0098533

Members (54):
- Atp6ap2 (ATPase, H+ transporting, lysosomal accessory protein 2)
- Chp1 (calcineurin-like EF hand protein 1)
- Atp6v0b (ATPase, H+ transporting, lysosomal V0 subunit B)
- Atp6v1g1 (ATPase, H+ transporting, lysosomal V1 subunit G1)
- Abcg8 (ATP binding cassette subfamily G member 8)
- Atp6v1g3 (ATPase, H+ transporting, lysosomal V1 subunit G3)
- Fxyd2 (FXYD domain-containing ion transport regulator 2)
- Atp6v0d2 (ATPase, H+ transporting, lysosomal V0 subunit D2)
- Atp1b1 (ATPase, Na+/K+ transporting, beta 1 polypeptide)
- Rnasek (ribonuclease, RNase K)
- Atp2a2 (ATPase, Ca++ transporting, cardiac muscle, slow twitch 2)
- Atp6v1e1 (ATPase, H+ transporting, lysosomal V1 subunit E1)
- Atp6v0c (ATPase, H+ transporting, lysosomal V0 subunit C)
- Atp6v0d1 (ATPase, H+ transporting, lysosomal V0 subunit D1)
- Fxyd1 (FXYD domain-containing ion transport regulator 1)
- Atp6v1b2 (ATPase, H+ transporting, lysosomal V1 subunit B2)
- Spaar (small regulatory polypeptide of amino acid response)
- Atp1a2 (ATPase, Na+/K+ transporting, alpha 2 polypeptide)
- Atp6v1h (ATPase, H+ transporting, lysosomal V1 subunit H)
- Fech (ferrochelatase)
- Atp1b4 (ATPase Na+/K+ transporting, beta 4 polypeptide)
- Fxyd4 (FXYD domain-containing ion transport regulator 4)
- Atp6v1a (ATPase, H+ transporting, lysosomal V1 subunit A)
- Ccdc115
- Atp1b2 (ATPase, Na+/K+ transporting, beta 2 polypeptide)
- Atp6ap1 (ATPase, H+ transporting, lysosomal accessory protein 1)
- Tesc (tescalcin)
- Atp6v0e2 (ATPase, H+ transporting, lysosomal V0 subunit E2)
- Atp1b3 (ATPase, Na+/K+ transporting, beta 3 polypeptide)
- Atp1a3 (ATPase, Na+/K+ transporting, alpha 3 polypeptide)
- Abcb7 (ATP-binding cassette, sub-family B member 7)
- Atp6v0e (ATPase, H+ transporting, lysosomal V0 subunit E)
- Atp1a4 (ATPase, Na+/K+ transporting, alpha 4 polypeptide)
- Atp6v1g2 (ATPase, H+ transporting, lysosomal V1 subunit G2)
- Atp6v1d (ATPase, H+ transporting, lysosomal V1 subunit D)
- Abcb10 (ATP-binding cassette, sub-family B member 10)
- Slc9a3 (solute carrier family 9 (sodium/hydrogen exchanger), member 3)
- Chp2 (calcineurin-like EF hand protein 2)
- Atp6v1b1 (ATPase, H+ transporting, lysosomal V1 subunit B1)
- Atp6v0a2 (ATPase, H+ transporting, lysosomal V0 subunit A2)
- Atp6v1e2 (ATPase, H+ transporting, lysosomal V1 subunit E2)
- Abcg5 (ATP binding cassette subfamily G member 5)
- Tmem199
- Atp6v1c2 (ATPase, H+ transporting, lysosomal V1 subunit C2)
- Atp6v1c1 (ATPase, H+ transporting, lysosomal V1 subunit C1)
- Atp6v1f (ATPase, H+ transporting, lysosomal V1 subunit F)
- Slc9a1 (solute carrier family 9 (sodium/hydrogen exchanger), member 1)
- Atp6ap1l (ATPase, H+ transporting, lysosomal accessory protein 1-like)
- Pln (phospholamban)
- Atp6v0a4 (ATPase, H+ transporting, lysosomal V0 subunit A4)
- Atp6v0a1 (ATPase, H+ transporting, lysosomal V0 subunit A1)
- Tcirg1 (T cell, immune regulator 1, ATPase, H+ transporting, lysosomal V0 protein A3)
- Atp1a1 (ATPase, Na+/K+ transporting, alpha 1 polypeptide)
- Atp4b (ATPase, H+/K+ exchanging, beta polypeptide)
